Organism: Caenorhabditis elegans
Source: WormEnrichr library GO Molecular Function GeneRIF
Set type: genes linked to the term through PubMed papers that mention both

Genes (9):
- bli-3 (Dual oxidase 1)
- cyc-2.1 (Cytochrome c 2.1)
- cyc-2.2 (putative cytochrome c 2.2)
- gcy-35 (Guanylate cyclase domain-containing protein;Soluble guanylate cyclase gcy-35)
- glb-13 (Globin-related protein glb-13)
- glb-26 (Globin-like protein 26)
- glb-33 (G-protein coupled receptors family 1 profile domain-containing protein)
- mrp-5 (Multidrug resistance-associated protein 5)
- tdo-2 (Tryptophan 2,3-dioxygenase)

Set: heme binding (GO:0020037)
